Organism: Rattus norvegicus
Source: Rat Genome Database disease ontology annotations
Evidence codes: ISO sequence orthology

Genes annotated directly (1):
- Il17f (interleukin 17F): ISO from OMIM; ISO from ClinVar PMID:16199547

Disease: Candidiasis, Familial, 6
Identifier: DOID:9002129
Synonyms: CANDF6; IL17F-RELATED CONDITION
Parent terms: is a chronic mucocutaneous candidiasis
